Organism: Rattus norvegicus
Source: miRDB v6.0
Method: targets predicted by MirTarget, scored from 50 to 100; a score above 80 is most likely real

Predicted targets, score 80 to 90 (41):
Arpc2, B3galt1, Bri3, Ccr5, Cdc14a, Cnot6l, Cntn4, Col1a1, Commd8, Errfi1, Fchsd2, Fgfr1op2, Hes1, Ifit2, Ift70a1, Il6st, Irx1, Kcnj6, Kmt5b, Lamp3, Lrp4, Mapk8, Mbnl3, Mier3, Msl3,
Mxi1, Naa50, Nf2, Paip2, Polr3gl, Pphln1, Rad23b, Ralgapa1, Robo2, Sectm1b, Sema4c, Svbp, Sypl2, Tiam1, Tpbg, Yaf2

Predicted targets, score 90 to 100 (23):
- Sclt1 (sodium channel and clathrin linker 1)
- Plagl1 (PLAG1 like zinc finger 1)
- Dek (DEK proto-oncogene)
- Sike1 (suppressor of IKBKE 1)
- Gprasp1 (G protein-coupled receptor associated sorting protein 1)
- Dimt1 (DIM1 rRNA methyltransferase and ribosome maturation factor)
- Snx27 (sorting nexin 27)
- Scn7a (sodium voltage-gated channel alpha subunit 7)
- Mgat4a (alpha-1,3-mannosyl-glycoprotein 4-beta-N-acetylglucosaminyltransferase A)
- Bcl10 (BCL10, immune signaling adaptor)
- Rabgef1 (RAB guanine nucleotide exchange factor 1)
- Ccdc8 (coiled-coil domain containing 8 subunit of 3M complex)
- Fbxl3 (F-box and leucine-rich repeat protein 3)
- Adamts12 (ADAM metallopeptidase with thrombospondin type 1 motif, 12)
- Mphosph6 (M phase phosphoprotein 6)
- Slc39a12 (solute carrier family 39 member 12)
- Rere (arginine-glutamic acid dipeptide repeats)
- Pcmtd1 (protein-L-isoaspartate (D-aspartate) O-methyltransferase domain containing 1)
- Pi15 (peptidase inhibitor 15)
- Ppm1a (protein phosphatase, Mg2+/Mn2+ dependent, 1A)
- Slfn4 (schlafen family member 4)
- Ltn1 (listerin E3 ubiquitin protein ligase 1)
- Sipa1l2 (signal-induced proliferation-associated 1 like 2)

microRNA: rno-miR-295-5p
